TG(22:5(4Z,7Z,10Z,13Z,16Z)/20:1(11Z)/20:5(5Z,8Z,11Z,14Z,17Z))
Homo sapiens, Harmonizome dataset HMDB Metabolites of Enzymes

Link: http://www.hmdb.ca/metabolites/HMDB55001
Set type: metabolite
Association: protein-metabolite associations by manual literature curation
Measurement: association by literature curation

Genes (34):
MOGAT2, APOA4, APOB, LPL, CD36, PLB1, PNPLA4, LIPA, SLC27A1, APOA5, PNLIPRP2, P4HB, CPT1A, CPT1B, LIPG, MOGAT1, DGAT1, LIPC, CEL, APOE, CPT2, LIPF, PNPLA3, MOGAT3, APOC3,
MGLL, CES1, CETP, DGAT2, APOA1, PNLIP, PNLIPRP1, LIPE, MTTP
